Set: sterol biosynthetic process (GO:0016126)
Species: Danio rerio
Database: FishEnrichr library GO Biological Process 2018
Set type: genes annotated to a Gene Ontology biological process

Genes (27):
- pmvk (phosphomevalonate kinase)
- si:dkey-7f3
- faxdc2 (fatty acid hydroxylase domain containing 2)
- apoa1a (apolipoprotein A1a)
- fdft1 (farnesyl-diphosphate farnesyltransferase 1)
- ch25hl2 (cholesterol 25-hydroxylase like 2)
- msmo1 (methylsterol monooxygenase 1)
- acat2 (acetyl-CoA acetyltransferase 2)
- hmgcra (3-hydroxy-3-methylglutaryl-CoA reductase a)
- si:ch1073-429i10
- ch25h (cholesterol 25-hydroxylase)
- hmgcrb (3-hydroxy-3-methylglutaryl-CoA reductase b)
- apoa4b
- cyp51a1 (cytochrome P450 family 51 subfamily A member 1)
- ch25hl1
- tm7sf2 (transmembrane 7 superfamily member 2)
- hsd17b7 (hydroxysteroid 17-beta dehydrogenase 7)
- apoa4a (apolipoprotein A4 a)
- apoa1b (apolipoprotein A1b)
- lbr (lamin B receptor)
- apoeb (apolipoprotein Eb)
- sc5d (sterol-C5-desaturase)
- dhcr7 (7-dehydrocholesterol reductase)
- mvk (mevalonate kinase)
- sqlea (squalene epoxidase a)
- apoea (apolipoprotein Ea)
- zgc:162608 (zgc:162608)
